Organism: Homo sapiens
Source: miEAA, miRPathDB GO Biological process mature

microRNAs (21):
hsa-miR-103a-3p hsa-miR-128-3p hsa-miR-130a-3p hsa-miR-135b-5p hsa-miR-140-5p hsa-miR-145-5p hsa-miR-146a-5p hsa-miR-181a-5p hsa-miR-181c-5p hsa-miR-199a-5p hsa-miR-200c-3p hsa-miR-204-5p hsa-miR-21-5p hsa-miR-26a-5p hsa-miR-34c-5p hsa-miR-3618 hsa-miR-3690 hsa-miR-452-5p hsa-miR-4693-5p hsa-miR-9-5p hsa-miR-92a-3p

microRNA set: ventricular septum morphogenesis
